Organism: Homo sapiens
Source: Harmonizome dataset JASPAR Predicted Human Transcription Factor Targets 2025
Set type: transcription factor
Association: target gene-transcription factor associations predicted using known transcription factor binding site motifs
Measurement: association by computational motif search

Genes (519):
H4C15, H3C7, PRR20E, SLC39A13-AS1, NECAP1, SAXO5, H2BC4, EMB, PCDHGA9, RSL24D1, H2AC11, H2AC21, BOLA1, ACTA2, PUS7L, CASP1, ZC2HC1A, SLC28A2, DSG3, MIURF, RPS24, RNASE7, MALRD1, RCBTB2, OR8H2,
GABPA, PNKD, FXR1, PROC, TSPAN32, FCRLB, RHOB, NSRP1, SUPT20HL1, NFX1, SLC27A4, NLRP2B, MOCS3, DPM1, RANBP2, IZUMO3, ANKRD42, SLC38A1, KIRREL3, MTG1, RIMKLB, CYB5R2, SYT12, UGT2B4, ABCG1,
MDM4, MIA3, HGD, SGPP2, ANXA10, NOTCH2, SLTM, TOR1AIP1, LMAN1L, LUC7L2, NLRP3, MOSMO, VPS26A, ZNF331, HMGN5, SH3BGRL, ZNF613, CARD16, H3C13, SPTLC1, ZKSCAN2, CBFB, IRAK4, VEGFD, DAD1,
MITD1, OR5T2, EPX, SPATA7, CDC5L, USP25, NAPEPLD, RAB34, OR4D11, HOXA10, HOXA10-HOXA9, TRIM6-TRIM34, VSTM2A, PCDHA9, LAMA4, TLR8, CDH19, SPNS1, INO80C, TET2, NUDT7, AKR1C1, HNRNPA1, CBX5, CA10,
IL3RA, HSPA9, AKAP17A, STK11, RAB27A, RABEPK, AREG, MIS18BP1, TESK2, TMEM102, TMEM255A, OTUB2, APBB1IP, ZNF444, EFHD1, PYDC2, MYOCOS, NIPAL3, HPDL, FLNB, COQ10B, RHNO1, PDGFRA, LYRM2, ZNF212,
TSPAN8, NFIL3, TGM7, INSIG2, ARMC6, CAPN13, ANXA1, TET1, ZNF114, EEF1AKMT1, APOBEC3A_B, CCNG2, PINLYP, KIF5A, MFAP5, ZNF461, GBE1, ALDH3A2, SDHB, H2BC13, ERICH5, HNRNPA1L2, H2AC4, TP53RK, IKBKG,
PLCG2, DNASE1L3, CLCA4, UBE2V2, PPME1, C2CD3, FZD6, AURKB, VPS45, MTM1, IFI35, EIF5AL1, OR10A7, HPX, SWAP70, CTRB1, RAMACL, CLPB, ASB4, TAC4, KDM5D, WASF2, CAMKMT, PREPL, ZNF275,
HOXA6, N4BP3, HSFY1, KPNA6, SMAD1, RPL36A, BTK, SRSF7, GEMIN6, LCMT1, CDCP2, TMEM244, FANCI, NKAPD1, PIH1D2, LURAP1L, KNL1, ZNF549, SCYGR5, KBTBD3, GFER, TUBB6, ARHGAP24, BCL2L12, SMPDL3A,
CCDC74A, KRTAP4-3, LIPK, ZNF667, DYM, ECH1, ADAMDEC1, REEP6, PCSK4, RASSF8, CES1, TRAFD1, ZNF664, INTS10, CCNA2, DLC1, PPM1B, IRF8, HACD3, RNF2, EBLN2, CCDC18, RPN1, OR4M2B, TCERG1,
ALDH1A2, ZC3HAV1, RSBN1L, MS4A4A, E2F7, ALS2, PTGR2, MORC2, CPNE9, UPK1B, CPNE3, RMDN1, TRIM22, SELENOH, GRIPAP1, EID1, TSHR, PSMB5, HOXA5, PVR, FAM110B, PDGFD, PIK3CB, FZR1, GZF1,
LENG1, PRDX1, TRAPPC6A, OR51V1, ICE1, SLC7A2, MYOF, SRPK2, TMPRSS4, FBF1, TNFSF13B, OR5B2, OR2W3, HIRIP3, FMC1-LUC7L2, SCYGR6, TAS2R19, ENTPD4, EXT2, WSCD2, RNF182, ANKEF1, AGBL1, GPR42, RTP1,
TAFA3, SMIM20, SYT4, CD163L1, LCOR, KLKB1, BRIP1, TMED4, MDP1, PCNX3, YAP1, EXOC8, ZNF140, KRTAP27-1, SPMIP2, MEGF10, ZNF37A, AP2A1, TNRC6B, PCNX4, RPL23A, EMCN, MTRFR, CPA4, RPS11,
FABP4, SEC62, WDR75, CCDC175, CHPT1, SPPL2C, FATE1, PRRG2, SYF2, RBM4, IQCF3, CYB5R5, CSF3, CANX, TGM5, NRBF2, PCDHB14, GEN1, MYOT, IDO2, EFCAB13, GPN2, E2F8, SOAT1, ZNF573,
COX7B, ATP8A2, ACSS1, CWC27, CP, DNPEP, UQCRB, CCDC61, AKAP3, NDUFA9, RPL9, LIAS, CAPZA2, SIM1, PCDH7, ARHGEF39, MRPL30, TAC1, FFAR4, ZNF286A, PBOV1, IQCJ, KIR2DL4, METTL4, NDC80,
BTF3L4, OXR1, ZNF75A, LRP5, PARD6B, MAP3K11, TAFA2, CSNK2B, ZDHHC13, PDXDC1, MPZL3, TAS2R50, FASTKD3, DTX2, RAD54B, PPFIA1, METTL25, OS9, COBLL1, ZNF530, UGT2B17, MBOAT4, UGT2B7, RHEX, UHRF1,
ARRDC5, ACVR2A, OR4K15, COX8A, SPATA31D1, TMC5, OSGEPL1, ZNF33B, TUBB8B, DNAJC5, RPS3A, UBA52, BTBD1, STMP1, NELL2, OR4F17, CRYBB2, MRPS35, RXFP3, FBXW2, MIGA1, SPACA3, ZNF471, PIWIL2, NDUFB3,
RMND5B, PRNP, TFB2M, ATP6V0A1, HMGN2, SOCS4, TTC12, OXT, HSD17B3, SMU1, PDPN, PPT1, DMRTB1, ASTE1, RBM28, RPL21, TAF6L, PDE4B, GARIN4, SGTA, PRKG1, EDN2, GHITM, TNFRSF9, PRDX3,
FAABTP, MRPS30, CFHR2, TRPS1, LIPC, EIF4G1, ZNF620, ZNF619, MZT2B, TIPE3, PMEL, CMSS1, DYNAP, NRXN1, HNRNPK, ZNF449, ZNF75D, LRRTM3, SSU72L6, CEP78, PCED1B, CYP1B1, PPARGC1A, NSMCE2, GABARAP,
GAPT, GDAP1, COPS2, GOSR2, AK1, CD163, ADGRL3, PXT1, KCTD20, OR8G5, SCRN3, CIRSR, STAT1, PRPS1L1, AKAP10, OR2AK2, RNF8, P2RY10, STARD10, ARAP1, FSHB, CPNE6, GARIN6, GAD1, RPS3,
SH3YL1, OR5D18, OR5J2, UNG, TRIM64, PLPPR2, DMAP1, LARS2, COMMD9, CLCN4, PIGB, BDP1, SP140L, ABCC1, ZCWPW2, ACSM2A, CSNK2A2IP, ECSIT, GPX1, MORC3, AMBRA1, TDO2, SLC9C1, STPG2, MYPN,
HABP4, WSCD1, LEP, PPARD, GLS2, ZBTB44, USP43, TEK, ACO1, MYZAP, BHLHE40, PSMB3, MEST, ZNF711, SATL1, PRR5-ARHGAP8, OAS3, SMIM10L2B, TMED5

Set: CEBPE
CCAAT/enhancer binding protein (C/EBP), epsilon. The protein encoded by this gene is a bZIP transcription factor which can bind as a homodimer to certain DNA regulatory regions. It can also form heterodimers with the related protein CEBP-delta. The encoded protein may be essential for terminal differentiation and functional maturation of committed granulocyte progenitor cells. Mutations in this gene have been associated with Specific Granule Deficiency, a rare congenital disorder. Multiple variants of this gene have been described, but the full-length nature of only one has been determined. [provided by RefSeq, Jul 2008] (NCBI Entrez Gene Database, 1053)
Link: https://ncbi.nlm.nih.gov/gene/1053
